Organism: Homo sapiens
Source: GTRD 20.06 (part 1 of 2)
Method: at least one ChIP-seq meta-cluster of the factor in the promoter, -1000 to +100 bp from the transcription start site

Bound genes (4865):
A2MP1, AAMP, AASS, AATF, ABCA13, ABCB1, ABCB10, ABCB8, ABCC12, ABCC5, ABCD3, ABCE1, ABCF2, ABCG1, ABHD10, ABHD11, ABHD14A-ACY1, ABHD14B, ABHD18, ABHD3, ABI2, ABI3BP, ABLIM3, ABT1, ABTB2,
AC003084.1, AC003092.1, AC004233.1, AC004241.4, AC004839.2, AC004888.1, AC004895.1, AC005332.1, AC005332.2, AC005523.1, AC005609.4, AC005696.1, AC005920.1, AC006238.1, AC006296.2, AC006369.2, AC006449.6, AC006967.3, AC006974.2, AC007014.1, AC007029.1, AC007216.2, AC007950.2, AC007998.4, AC008056.1,
AC008277.1, AC008403.3, AC008588.1, AC008592.2, AC008686.1, AC008763.1, AC008840.1, AC008945.1, AC009133.4, AC009159.2, AC009237.15, AC009269.5, AC009623.2, AC009652.1, AC009996.1, AC010186.3, AC010205.1, AC010271.2, AC010319.3, AC010336.6, AC010424.3, AC010761.2, AC010997.3, AC011352.3, AC011477.2,
AC012313.9, AC012557.1, AC012615.5, AC013546.1, AC013726.1, AC015802.4, AC015813.1, AC015936.2, AC016027.1, AC016257.1, AC016550.3, AC016716.2, AC016773.1, AC016831.1, AC017071.1, AC017083.1, AC019185.2, AC020765.2, AC020978.4, AC021035.1, AC021188.1, AC021713.1, AC022146.2, AC022154.1, AC022182.1,
AC022509.4, AC023481.1, AC023509.3, AC023669.2, AC023794.6, AC024603.1, AC024941.1, AC025176.1, AC025423.4, AC025947.1, AC027279.2, AC027763.2, AC034102.3, AC040977.1, AC055717.2, AC060766.4, AC062004.1, AC063962.1, AC064801.1, AC068205.2, AC068724.1, AC069287.3, AC073052.2, AC073133.1, AC073263.2,
AC073508.3, AC074254.1, AC078814.1, AC078882.1, AC079305.1, AC079801.1, AC080013.3, AC083843.2, AC084036.1, AC084125.1, AC084211.1, AC084782.3, AC084864.1, AC084871.1, AC087239.1, AC087354.1, AC089987.2, AC090220.1, AC090360.1, AC090409.1, AC090518.1, AC090630.1, AC090844.2, AC091588.1, AC091965.1,
AC092070.1, AC092112.1, AC092440.1, AC092542.1, AC092652.2, AC092675.1, AC092848.1, AC093277.1, AC093512.1, AC093620.1, AC093903.1, AC093904.1, AC094104.1, AC095032.2, AC096536.2, AC096543.1, AC096721.1, AC096920.1, AC097478.3, AC099343.2, AC099542.1, AC100775.1, AC100810.3, AC100830.2, AC103724.3,
AC104534.1, AC104758.5, AC104984.2, AC105206.1, AC105389.1, AC106712.1, AC108063.1, AC108134.2, AC108676.1, AC109471.1, AC111182.1, AC111198.1, AC112721.2, AC114760.2, AC114776.1, AC114954.1, AC116025.2, AC122108.2, AC124067.1, AC124067.4, AC127002.2, AC127894.1, AC128709.1, AC131094.1, AC133919.2,
AC135048.3, AC135279.4, AC135782.3, AC137590.2, AC138512.1, AC138932.5, AC142472.1, AC144521.1, AC242426.2, AC242426.3, AC243585.2, AC244035.2, AC245014.3, AC245100.6, AC254629.1, ACACA, ACAD8, ACADL, ACADM, ACADVL, ACCS, ACER3, ACOT1, ACOX1, ACOXL,
ACP2, ACP5, ACRBP, ACSF3, ACSL1, ACSL6, ACTB, ACTG1P22, ACTR10, ACTR1A, ACVR1, ACVR1B, ACVR2A, AD000671.3, ADAM32, ADAMTS7P4, ADAMTS9, ADAP2, ADARB1, ADAT3, ADCY10, ADCY3, ADD1, ADD3, ADGRA2,
ADGRD1, ADGRE5, ADGRF5P1, ADGRG3, ADGRG6, ADGRL2, ADGRV1, ADIPOR1, ADK, ADNP, ADPGK, ADPRH, ADSL, AF129075.2, AF129408.1, AFAP1L1, AFG2B, AFTPH, AGA, AGAP1-IT1, AGBL2, AGFG2, AGMO, AGPAT2, AGPS,
AGT, AGTPBP1, AHCYL2, AHI1, AHI1-DT, AHRR, AHSA1, AHSA2P, AIDA, AIDAP2, AIMP2, AIRIM, AJ003147.1, AJ003147.2, AJ011931.1, AJUBA, AK6, AKAP1, AKAP1-DT, AKAP10, AKAP6, AKAP7, AKAP8, AKIRIN2, AKNAD1,
AKR1C2, AKR1E2, AL022313.2, AL022318.1, AL023693.1, AL024474.2, AL031123.2, AL031779.1, AL049796.1, AL109610.1, AL109811.4, AL117341.1, AL121790.1, AL133520.1, AL136115.2, AL136141.1, AL136164.4, AL136309.4, AL137060.3, AL137076.1, AL137856.1, AL138820.1, AL139383.1, AL139412.1, AL157786.1,
AL158055.1, AL158211.1, AL158817.1, AL158847.1, AL159169.2, AL160006.1, AL160313.2, AL160411.1, AL161716.1, AL161756.1, AL162258.2, AL353804.2, AL354892.1, AL354892.3, AL355472.2, AL355581.1, AL356017.1, AL356309.1, AL356488.2, AL357033.3, AL358790.1, AL359378.1, AL359458.1, AL359710.1, AL359715.2,
AL360091.1, AL390294.1, AL390728.6, AL392086.1, AL445685.1, AL450992.1, AL589935.1, AL590787.1, AL591767.1, AL592431.2, AL596094.1, AL646090.1, AL670729.2, AL683813.1, AL731577.1, ALB, ALCAM, ALDH1A2, ALDH1L1, ALDH3A2, ALDH3B1, ALDOA, ALG11, ALG6, ALG9,
ALKBH5, ALOX12, ALOX12B, ALPI, AMACR, AMIGO2, AMMECR1L, AMZ2, AMZ2P1, ANAPC13, ANAPC16, ANAPC5, ANGPTL3, ANK1, ANK3, ANKFN1, ANKH, ANKHD1, ANKHD1-DT, ANKHD1-EIF4EBP3, ANKRD18B, ANKRD26, ANKRD29, ANKRD37, ANKRD40,
ANKRD50, ANKRD55-AS1, ANKS1B, ANKS3, ANLN, ANO6, ANTKMT, ANXA13, ANXA4, ANXA7, AOC1, AOPEP, AP000240.1, AP000769.2, AP001043.1, AP001046.1, AP001117.1, AP001160.3, AP001437.1, AP001595.1, AP001599.1, AP001652.1, AP003174.1, AP003306.1, AP005229.2,
AP1G1, AP1M1, AP1S1, AP2M1, AP2S1, AP3B1, AP3M2, AP3S1, AP3S2, AP4E1, AP5Z1, APBA2, APBA3, APBB3, APC, APLF, APOA1, APOA2, APOLD1, APOOL, APPL1, AQP4, AQR, ARAP1, ARAP2,
ARF6, ARFGEF2, ARFRP1, ARG1, ARHGAP24, ARHGAP26, ARHGAP32, ARHGAP5, ARHGEF1, ARHGEF12, ARHGEF17-AS1, ARHGEF28, ARHGEF37, ARHGEF38, ARHGEF5, ARID1A, ARID1B, ARID4A, ARIH1, ARL1, ARL14EP, ARL3, ARL4A, ARL5A, ARL8B,
ARMC10, ARMH3, ARPC2, ARPC5L, ARPP19, ARPP21, ARRB1, ARRB2, ARRDC2, ARRDC3, ARRDC3-AS1, ARRDC4, ARSB, ART4, ARV1, ASAH1, ASAP3, ASCC1, ASCC3, ASCL1, ASCL2, ASGR1, ASH1L, ASIC4, ASIC5,
ASMER1, ASNS, ASPH, ASPSCR1, ASS1, ASTE1, ASTILCS, ASTN2, ASXL1, ASXL2, ATAD2, ATAD3A, ATF3, ATF6, ATF7IP2, ATG101, ATG12, ATG16L2, ATG4D, ATIC, ATL2, ATL3, ATM, ATOH1, ATOSB,
ATP10B, ATP13A3, ATP2B1, ATP2C1, ATP5F1D, ATP5F1E, ATP5MF, ATP5MF-PTCD1, ATP6V0D1, ATP6V0D1-DT, ATP6V0E2, ATP6V0E2-AS1, ATP6V1A, ATP6V1C1, ATP6V1D, ATP6V1FP2, ATP6V1G1P4, ATP6V1H, ATP7B, ATP8A2, ATP8B1, ATR, ATRN, ATXN10, ATXN2,
ATXN7L1, AUP1, AVPI1, AXIN2, AZIN1, B2M, B3GALNT2, B3GALT9, B3GNT4, B3GNT8, B4GALT1, B4GALT4, B9D1, BABAM2, BAG3, BAG6, BAHCC1, BANF1, BANK1, BANP, BARX2, BATF2, BAZ1B, BAZ2B, BBC3,
BBIP1, BBS4, BBS7, BBS9, BBX, BCAP29, BCAR1, BCAR3, BCAS3, BCKDK, BCL2, BCL2L11, BCL2L14, BCL6, BCOR, BDH1, BET1, BFSP2-AS1, BHLHE40, BHLHE41, BHMT, BICD1, BICD2, BIN1, BIRC5,
BIRC6, BIVM, BKGD, BLM, BLTP3A, BLTP3B, BMP1, BMPER, BNIP2, BNIP3, BNIP3P31, BOD1, BOD1L2, BOLA1, BOLL, BPTF, BRAF, BRAT1, BRCA1, BRCA2, BRD1, BRD8, BRK1P2, BRMS1L, BROX,
BRPF1, BRWD1, BSG, BST1, BTAF1, BTBD3, BTBD3-AS1, BTBD8, BTG3, BTRC, BUB1B, BUD13, BX284668.6, C10orf88, C10orf88B, C11orf21, C11orf58, C11orf68, C12orf57, C15orf40, C15orf61, C16orf95, C17orf67, C19orf38, C19orf44,
C19orf48P, C19orf53, C19orf67, C1DP5, C1orf105, C1orf159, C1QTNF3, C21orf58, C2CD3, C2CD5, C3orf85, C5orf52, C6, C7orf78, C8orf44, C8orf82, C9orf43, C9orf57, C9orf78, CA5A, CA5BP1, CA8, CAB39L, CABIN1, CABLES1,
CACNB4, CACTIN, CACUL1, CACYBP, CADPS2, CALCOCO1, CALM2, CALR3, CAMK2D, CAMKMT, CAMLG, CANT1, CANX, CAPG, CAPN10, CAPN15, CAPN7, CAPRIN2, CAPS2, CAPZA2, CAPZB, CARD10, CARNMT1, CASKIN2, CASP2,
CASP4, CASS4, CAST, CASTOR3P, CATSPERD, CAV1, CBFA2T3, CBX1, CBX3, CBX3P2, CC2D2B, CCDC112, CCDC122, CCDC124, CCDC125, CCDC146, CCDC150, CCDC159, CCDC162P, CCDC163, CCDC171, CCDC178, CCDC18, CCDC191, CCDC192,
CCDC24, CCDC43, CCDC50, CCDC54, CCDC59, CCDC6, CCDC66, CCDC7, CCDC73, CCDC82, CCDC88A, CCDC88C, CCDC88C-DT, CCDC9, CCDC90B, CCDST, CCL20, CCL24, CCN2, CCNB3, CCNDBP1, CCNG2, CCNH, CCNI, CCNI2,
CCNL2, CCNO, CCNO-DT, CCNP, CCNYL6, CCP110, CCPG1, CCR10, CCT2, CCT3, CCT6A, CCT6B, CCT8, CD163L1, CD164, CD180, CD2, CD200R1L, CD24, CD247, CD36, CD55, CDC14B, CDC20P1, CDC25C,
CDC40, CDC42BPA, CDC45, CDC7, CDC73, CDCA2, CDCA3, CDCA3P1, CDCA5, CDCA7, CDH11, CDH12, CDH20, CDHR2, CDK19, CDK2AP2, CDK4, CDK5, CDK5RAP1, CDK5RAP2, CDK5RAP3, CDK6, CDKN2AIP, CDKN2B, CDKN2D,
CDS1, CDV3, CEACAM16-AS1, CEBPB-AS1, CELA2A, CELA2B, CELF1, CELSR1, CELSR3, CEMIP2, CEMP1, CENPC, CENPE, CENPK, CENPP, CENPT, CENPU, CEP120, CEP128, CEP170, CEP290, CEP43, CEP63, CEP78, CEP83,
CEP85, CERS4, CERT1, CFAP161, CFAP20, CFAP36, CFAP54, CFAP65-AS1, CFAP91, CFAP96, CFAP97, CFAP99, CFDP1, CFL1, CFTR, CGRRF1, CHAMP1, CHCHD2, CHCHD4, CHCHD4P1, CHCT1, CHD2, CHD4, CHEK1, CHFR,
CHLSN, CHMP2B, CHMP4B, CHN2, CHP1, CHPT1, CHRNB1, CHST12, CHTF18, CHTOP, CIAO1, CIAO2A, CIBAR1, CIC, CIRBP, CISD2, CKAP5, CKB, CLBA1, CLCN6, CLCN7, CLDN14, CLDN14-AS1, CLDN4, CLDN7,
CLEC16A, CLEC2B, CLEC2D, CLEC2L, CLIC1, CLIP4, CLK1, CLK4, CLN5, CLN8-AS1, CLP1, CLPB, CLPX, CLUH, CMAHP, CNBD2, CNIH4, CNOT10, CNOT4, CNOT6, CNOT9, CNPPD1, CNPY2, CNTD1, CNTLN,
CNTN1, CNTN3, CNTN5, CNTNAP1, CNTNAP2, CNTNAP2-AS1, COA3, COBLL1, COL10A1, COL11A1, COL17A1, COL21A1, COL25A1, COL28A1, COL3A1, COL4A3, COL4A5, COL6A4P1, COMMD10, COMMD6, COP1, COPS5, COPS7A, COQ2, COQ8A,
CORO2A, CORO7, COX16, COX19, COX4I1, COX5A, COX6B1, COX7C, COXFA4, COXFA4L2, CPEB2, CPEB2-DT, CPEB4, CPN2, CPNE3, CPNE7, CPOX, CPQ, CPSF2, CPXM1, CRB1, CRB3, CREB1, CREB3L4, CREBL2,
CREBRF, CREBZF, CREM, CRK, CRPP1, CRPPA-AS1, CRTC2, CRY1, CSAG4, CSF2RA, CSN1S1, CSN1S2AP, CSNK1A1, CSNK1G3, CSNK2B, CSPP1, CSRNP2, CT45A1, CTDSPL, CTDSPL2, CTSF, CTTN, CTTNBP2, CTU1, CUBN,
CUTA, CUTALP, CXADR, CXXC4-AS1, CYB561D1, CYB561D2, CYB5D1, CYCTP, CYLD, CYP19A1, CYP1B1, CYP1B1-AS1, CYP2AC1P, CYP2B7P, CYP2E1, CYP2J2, CYREN, CYSTM1, CYYR1-AS1, DAAM1, DAB1, DAB1-AS1, DACH1, DACH2, DACT3,
DACT3-AS1, DAGLB, DAP3, DAPK2, DAPK3, DAZAP1, DBF4, DBIL5P2, DBNL, DBP, DBT, DCAF11, DCAF17, DCAF8-DT, DCAKD, DCBLD1, DCBLD2, DCC, DCK, DCTN2, DCUN1D2, DCUN1D4, DCUN1D5, DDHD1, DDHD2,
DDIT3, DDX20, DDX23, DDX3X, DDX41, DDX46, DDX52, DDX54, DDX60L, DEAF1, DEFB126, DEFB134, DEK, DELE1, DELEC1, DENND1A, DENND3, DENND4A, DENND4B, DENR, DEPDC1B, DEPDC5, DESI1, DESI2, DFFA,
DGAT1, DGAT2, DGCR8, DGKD, DHFR2, DHH-AS1, DHRS12, DHRS13, DHRS9, DHX29, DHX40, DHX8, DIAPH1, DICER1, DIDO1, DIMT1, DIO3OS, DIPK2A, DLC1, DLEU2, DLG4, DLGAP4, DLL4, DLX1, DLX4,
DMD, DMTF1, DMTF1-AS1, DMXL2, DNAAF5, DNAAF8, DNAH14, DNAH17, DNAI1, DNAI4, DNAJA3, DNAJB2, DNAJB5, DNAJB5-DT, DNAJB6P6, DNAJC13, DNAJC17, DNAJC18, DNAJC25, DNAJC25-GNG10, DNAJC9, DNAJC9-AS1, DNHD1, DNM1L, DNM2,
DNMT1, DOCK2, DOCK4, DOCK7, DOP1B, DPH6, DPP4, DPP8, DPP9, DPPA3P11, DPY19L1, DPY19L4, DPYD, DRAP1, DRC8, DST, DTNB, DTWD1, DTWD2, DUS3L, DUS4L, DUSP1, DUSP16, DUSP22, DUSP4,
DUSP6, DUT, DYNC1I1, DYNC1I2, DYNC2LI1, DYRK1A, E2F1, E2F5, E4F1, EBNA1BP2, EBP, ECE1, ECI2, ECT2, EDN1, EDRF1, EEF1A1, EEIG2, EFCAB11, EFCAB14, EFCAB3, EFCAB7, EFHC1, EFL1, EFNA1,
EFNA3, EFNB1, EFR3A, EIF1AD, EIF1AX-AS1, EIF2AK1, EIF2AK1P1, EIF2B1, EIF2B4, EIF2S1, EIF2S2, EIF2S3, EIF3D, EIF3E, EIF3M, EIF4A2, EIF4E2, EIF4H, EIF5A2, EIF5B, ELAPOR1, ELAPOR2, ELF2, ELFN1-AS1, ELK3,
ELL2P3, ELMOD1, ELMOD3, ELOA2, ELOC, ELOVL6, ELOVL7, ELP2, EMB, EML2, EML6, EMSY, EN1, EN2, EN2-DT, ENAH, ENAM, ENC1, ENKUR, ENO3, ENOPH1, ENSG00000105793, ENSG00000115239, ENSG00000120709, ENSG00000140650,
ENSG00000141858, ENSG00000144785, ENSG00000151327, ENSG00000159216, ENSG00000159712, ENSG00000163156, ENSG00000168852, ENSG00000173954, ENSG00000174680, ENSG00000177337, ENSG00000177447, ENSG00000179038, ENSG00000181355, ENSG00000182531, ENSG00000182565, ENSG00000182621, ENSG00000183432, ENSG00000183929, ENSG00000185390, ENSG00000187103, ENSG00000187172, ENSG00000188365, ENSG00000198106, ENSG00000198738, ENSG00000198948,
ENSG00000199420, ENSG00000203262, ENSG00000204685, ENSG00000205100, ENSG00000205794, ENSG00000213209, ENSG00000213344, ENSG00000213594, ENSG00000213653, ENSG00000213747, ENSG00000213875, ENSG00000213946, ENSG00000213976, ENSG00000214106, ENSG00000214145, ENSG00000214283, ENSG00000214429, ENSG00000214439, ENSG00000214900, ENSG00000214999, ENSG00000215067, ENSG00000215197, ENSG00000215326, ENSG00000215440, ENSG00000215790,
ENSG00000216425, ENSG00000216740, ENSG00000216781, ENSG00000216802, ENSG00000216811, ENSG00000218347, ENSG00000219085, ENSG00000219201, ENSG00000219368, ENSG00000219507, ENSG00000219807, ENSG00000220585, ENSG00000220804, ENSG00000223608, ENSG00000223745, ENSG00000223782, ENSG00000223935, ENSG00000224003, ENSG00000224078, ENSG00000224411, ENSG00000224579, ENSG00000224614, ENSG00000224669, ENSG00000224670, ENSG00000224680,
ENSG00000224783, ENSG00000224854, ENSG00000224944, ENSG00000224984, ENSG00000225025, ENSG00000225082, ENSG00000225416, ENSG00000225422, ENSG00000225511, ENSG00000225625, ENSG00000225746, ENSG00000225787, ENSG00000225850, ENSG00000225920, ENSG00000225971, ENSG00000226419, ENSG00000226445, ENSG00000226537, ENSG00000226565, ENSG00000226580, ENSG00000226773, ENSG00000226900, ENSG00000226949, ENSG00000227004, ENSG00000227036,
ENSG00000227177, ENSG00000227195, ENSG00000227224, ENSG00000227241, ENSG00000227425, ENSG00000227440, ENSG00000227532, ENSG00000227589, ENSG00000227625, ENSG00000227663, ENSG00000227671, ENSG00000227776, ENSG00000228007, ENSG00000228044, ENSG00000228124, ENSG00000228262, ENSG00000228323, ENSG00000228350, ENSG00000228616, ENSG00000228782, ENSG00000228791, ENSG00000228903, ENSG00000228952, ENSG00000228956, ENSG00000229017,
ENSG00000229048, ENSG00000229143, ENSG00000229155, ENSG00000229246, ENSG00000229251, ENSG00000229287, ENSG00000229289, ENSG00000229294, ENSG00000229332, ENSG00000229626, ENSG00000229666, ENSG00000229715, ENSG00000229744, ENSG00000229747, ENSG00000229759, ENSG00000229761, ENSG00000230124, ENSG00000230258, ENSG00000230438, ENSG00000230530, ENSG00000230533, ENSG00000230647, ENSG00000230952, ENSG00000230956, ENSG00000230964,
ENSG00000231124, ENSG00000231188, ENSG00000231196, ENSG00000231304, ENSG00000231346, ENSG00000231747, ENSG00000231770, ENSG00000231856, ENSG00000231884, ENSG00000231905, ENSG00000231961, ENSG00000232054, ENSG00000232136, ENSG00000232229, ENSG00000232298, ENSG00000232380, ENSG00000232494, ENSG00000232594, ENSG00000232630, ENSG00000232665, ENSG00000232756, ENSG00000232874, ENSG00000232944, ENSG00000232950, ENSG00000233133,
ENSG00000233203, ENSG00000233255, ENSG00000233349, ENSG00000233396, ENSG00000233476, ENSG00000233491, ENSG00000233529, ENSG00000233778, ENSG00000233780, ENSG00000233792, ENSG00000233806, ENSG00000233952, ENSG00000233971, ENSG00000234036, ENSG00000234350, ENSG00000234724, ENSG00000234838, ENSG00000234881, ENSG00000234962, ENSG00000235115, ENSG00000235278, ENSG00000235329, ENSG00000235512, ENSG00000235910, ENSG00000235944,
ENSG00000235945, ENSG00000236025, ENSG00000236056, ENSG00000236060, ENSG00000236085, ENSG00000236107, ENSG00000236347, ENSG00000236431, ENSG00000236505, ENSG00000236519, ENSG00000236535, ENSG00000236591, ENSG00000236617, ENSG00000236636, ENSG00000236643, ENSG00000236751, ENSG00000236862, ENSG00000236888, ENSG00000236972, ENSG00000237077, ENSG00000237298, ENSG00000237350, ENSG00000237352, ENSG00000237525, ENSG00000237601,
ENSG00000237719, ENSG00000237729, ENSG00000237799, ENSG00000237947, ENSG00000237953, ENSG00000238021, ENSG00000238082, ENSG00000238188, ENSG00000239238, ENSG00000239911, ENSG00000240328, ENSG00000240875, ENSG00000241146, ENSG00000241418, ENSG00000241738, ENSG00000241810, ENSG00000242262, ENSG00000242365, ENSG00000242828, ENSG00000242970, ENSG00000243116, ENSG00000243276, ENSG00000243304, ENSG00000243385, ENSG00000243766,
ENSG00000244088, ENSG00000244144, ENSG00000244158, ENSG00000244321, ENSG00000244560, ENSG00000244604, ENSG00000245281, ENSG00000245750, ENSG00000245904, ENSG00000246334, ENSG00000246560, ENSG00000247735, ENSG00000247844, ENSG00000247993, ENSG00000248113, ENSG00000248208, ENSG00000248585, ENSG00000248685, ENSG00000248716, ENSG00000248925, ENSG00000249049, ENSG00000249215, ENSG00000249226, ENSG00000249255, ENSG00000249262,
ENSG00000249372, ENSG00000249406, ENSG00000249418, ENSG00000249617, ENSG00000249901, ENSG00000249970, ENSG00000249973, ENSG00000250011, ENSG00000250191, ENSG00000250271, ENSG00000250300, ENSG00000250332, ENSG00000250494, ENSG00000250496, ENSG00000250522, ENSG00000250600, ENSG00000250703, ENSG00000250740, ENSG00000250857, ENSG00000250910, ENSG00000251003, ENSG00000251436, ENSG00000251453, ENSG00000251623, ENSG00000251675,
ENSG00000251778, ENSG00000253047, ENSG00000253186, ENSG00000253320, ENSG00000253394, ENSG00000253496, ENSG00000253535, ENSG00000253552, ENSG00000253669, ENSG00000253676, ENSG00000253794, ENSG00000253852, ENSG00000254268, ENSG00000254275, ENSG00000254367, ENSG00000254583, ENSG00000254941, ENSG00000254979, ENSG00000255010, ENSG00000255073, ENSG00000255182, ENSG00000255234, ENSG00000255236, ENSG00000255265, ENSG00000255568,
ENSG00000255819, ENSG00000255835, ENSG00000255872, ENSG00000255966, ENSG00000256077, ENSG00000256356, ENSG00000256502, ENSG00000256708, ENSG00000256825, ENSG00000256861, ENSG00000257302, ENSG00000257599, ENSG00000257643, ENSG00000257839, ENSG00000257878, ENSG00000257896, ENSG00000258012, ENSG00000258101, ENSG00000258120, ENSG00000258128, ENSG00000258168, ENSG00000258173, ENSG00000258325, ENSG00000258392, ENSG00000258427,
ENSG00000258457, ENSG00000258655, ENSG00000258748, ENSG00000258782, ENSG00000258790, ENSG00000258896, ENSG00000258957, ENSG00000259003, ENSG00000259117, ENSG00000259132, ENSG00000259235, ENSG00000259347, ENSG00000259512, ENSG00000259532, ENSG00000259579, ENSG00000259641, ENSG00000259642, ENSG00000259657, ENSG00000259686, ENSG00000259722, ENSG00000259786, ENSG00000259827, ENSG00000259905, ENSG00000259953, ENSG00000260087,
ENSG00000260159, ENSG00000260274, ENSG00000260289, ENSG00000260430, ENSG00000260493, ENSG00000260497, ENSG00000260608, ENSG00000260641, ENSG00000260657, ENSG00000260664, ENSG00000260685, ENSG00000260729, ENSG00000260735, ENSG00000260836, ENSG00000260851, ENSG00000260927, ENSG00000261029, ENSG00000261056, ENSG00000261067, ENSG00000261071, ENSG00000261457, ENSG00000261471, ENSG00000261553, ENSG00000261628, ENSG00000261717,
ENSG00000262001, ENSG00000262879, ENSG00000263020, ENSG00000263063, ENSG00000263846, ENSG00000264538, ENSG00000264630, ENSG00000264644, ENSG00000264775, ENSG00000264907, ENSG00000265008, ENSG00000265421, ENSG00000265888, ENSG00000266289, ENSG00000266904, ENSG00000266929, ENSG00000266932, ENSG00000266933, ENSG00000267170, ENSG00000267209, ENSG00000267261, ENSG00000267278, ENSG00000267280, ENSG00000267282, ENSG00000267416,
ENSG00000267456, ENSG00000267475, ENSG00000267477, ENSG00000267526, ENSG00000267570, ENSG00000267751, ENSG00000267765, ENSG00000267858, ENSG00000268620, ENSG00000268714, ENSG00000268731, ENSG00000268754, ENSG00000268790, ENSG00000269014, ENSG00000269019, ENSG00000269580, ENSG00000270024, ENSG00000270209, ENSG00000270281, ENSG00000270296, ENSG00000270447, ENSG00000270516, ENSG00000270518, ENSG00000270532, ENSG00000270541,
ENSG00000270575, ENSG00000270695, ENSG00000270711, ENSG00000270761, ENSG00000270957, ENSG00000270976, ENSG00000270982, ENSG00000271094, ENSG00000271215, ENSG00000271313, ENSG00000271332, ENSG00000271414, ENSG00000271525, ENSG00000271616, ENSG00000271701, ENSG00000271853, ENSG00000271888, ENSG00000271938, ENSG00000272006, ENSG00000272162, ENSG00000272192, ENSG00000272298, ENSG00000272446, ENSG00000272459, ENSG00000272502,
ENSG00000272508, ENSG00000272524, ENSG00000272562, ENSG00000272663, ENSG00000272677, ENSG00000272762, ENSG00000272888, ENSG00000272896, ENSG00000272967, ENSG00000273004, ENSG00000273047, ENSG00000273154, ENSG00000273171, ENSG00000273184, ENSG00000273217, ENSG00000273257, ENSG00000273269, ENSG00000273389, ENSG00000273398, ENSG00000273621, ENSG00000273674, ENSG00000273724, ENSG00000273844, ENSG00000274149, ENSG00000274631,
ENSG00000274819, ENSG00000275294, ENSG00000275339, ENSG00000275589, ENSG00000275613, ENSG00000275646, ENSG00000275674, ENSG00000275772, ENSG00000276298, ENSG00000276609, ENSG00000276632, ENSG00000276706, ENSG00000276763, ENSG00000276945, ENSG00000277072, ENSG00000277112, ENSG00000277142, ENSG00000277672, ENSG00000277752, ENSG00000277795, ENSG00000277913, ENSG00000277916, ENSG00000277948, ENSG00000278013, ENSG00000278029,
ENSG00000278039, ENSG00000278050, ENSG00000278113, ENSG00000278144, ENSG00000278448, ENSG00000278778, ENSG00000279024, ENSG00000279045, ENSG00000279048, ENSG00000279082, ENSG00000279119, ENSG00000279139, ENSG00000279140, ENSG00000279148, ENSG00000279306, ENSG00000279329, ENSG00000279341, ENSG00000279368, ENSG00000279448, ENSG00000279491, ENSG00000279513, ENSG00000279531, ENSG00000279539, ENSG00000279565, ENSG00000279584,
ENSG00000279628, ENSG00000279633, ENSG00000279692, ENSG00000279744, ENSG00000279772, ENSG00000279799, ENSG00000279856, ENSG00000279966, ENSG00000280035, ENSG00000280099, ENSG00000280105, ENSG00000280139, ENSG00000280144, ENSG00000280151, ENSG00000280161, ENSG00000280184, ENSG00000280247, ENSG00000280265, ENSG00000280360, ENSG00000280406, ENSG00000280440, ENSG00000280485, ENSG00000280987, ENSG00000281010, ENSG00000281370,
ENSG00000281656, ENSG00000281938, ENSG00000282024, ENSG00000282218, ENSG00000282508, ENSG00000282864, ENSG00000283147, ENSG00000283553, ENSG00000283635, ENTPD6, ENY2, EP400P1, EPB41L4A, EPB41L4B, EPB42, EPC2, EPHA4, EPM2A-DT, EPO, EPOR, EPRS1, EPS15, EPS15-AS1, EPS8, EPS8L2,
ERAP1, ERAP2, ERBB4, ERBIN, ERCC6L2, ERI1, ERICH1, ERICH3, ERICH6, ERICH6-AS1, ERLIN1, ERLIN2, ERMAP, ERO1A, ERP29, ERP44, ERVE-5, ERVK3-1, ESCO2, ESPN, ESR2, ESYT1, ESYT2, ESYT3, ETS1,
ETV4, ETV5, ETV6, EVA1C, EVI5L, EVL, EWSR1, EWSR1P2, EXD1, EXD2, EXOC3L4, EXOC4, EXTL1, F12, F2RL1, F8, FAAH, FAM110B, FAM117B, FAM124A, FAM133FP, FAM135A, FAM13A, FAM169A, FAM184A,
FAM185A, FAM186A, FAM193A, FAM193B, FAM222A, FAM227B, FAM234B, FAM238A, FAM3B, FAM3C, FAM53B, FAM86C1P, FAN1, FANCD2P2, FANCE, FANCM, FASTKD1, FAXDC2, FBF1, FBXL12, FBXL13, FBXL19, FBXL19-AS1, FBXO11, FBXO15,
FBXO16, FBXO2, FBXO21, FBXO25, FBXO3, FBXO31, FBXO32, FBXO34, FBXO34-AS1, FBXO38, FBXO44, FBXO46, FBXO48, FBXO8, FBXO9, FBXW11, FBXW2, FBXW4, FBXW7, FBXW7-AS1, FCF1P4, FCRL3, FCRL3-AS1, FCRLB, FCSK,
FDPSP1, FDXR, FEM1A, FEM1B, FER1L4, FEV, FGA, FGD6, FGFR4, FHAD1, FIGNL1, FIP1L1, FKBP14, FKBP2, FKBP4, FKBP8, FKBP9, FLVCR1, FLVCR1-DT, FMN1, FN3KRP, FNBP1, FNBP1L, FNIP1, FNTA,
FNTB, FOCAD, FOSL2, FOXA2, FOXD1, FOXD3-AS1, FOXG1, FOXK2, FOXN3, FOXN3-AS1, FOXO3, FOXP2, FOXQ1, FPR1, FRAT2, FRMD6, FRMD7, FRMD8, FRS2, FRY, FSBP, FSCB, FTCDNL1, FTO, FUBP1,
FUNDC2, FUS, FUT5, FUT8, FXR1, FYN, FZD1, FZD5, G0S2, G2E3, G6PC3, GABARAP, GABRA6, GABRB3, GABRG3-AS1, GABRP, GADD45G, GALC, GALM, GALNT12, GALNT13, GAPDH, GAPDHP22, GARS1, GAS2,
GAS2L3, GAS5, GATA4, GATA6, GATA6-AS1, GATB, GBA1, GBP3, GBP5, GCC1, GCFC2, GCG, GCHFR, GCLC, GCNT7, GCSAML, GDAP2, GDF11, GDF15, GDF2, GDI2, GDPD1, GET4, GFI1B, GFPT1,
GFUS, GGA3, GGH, GHRL, GID8, GINS3, GIPC1, GIT1, GKAP1, GLIS2, GLOD4, GLRX3, GLRX5P3, GLS, GLTPD2, GLUL, GM2A, GMCL1, GMDS-DT, GNAI2, GNAI3, GNAL, GNAS, GNB1L, GNB4,
GNG12-AS1, GNL2P1, GNPDA1, GNPNAT1, GOLGA7, GOLGB1, GORAB, GP1BB, GPANK1, GPAT3, GPBP1, GPBP1L1, GPHN, GPN3, GPR132, GPR146, GPR15, GPR156, GPR160, GPR161, GPR19, GPR85, GPRACR, GPRC5A, GPRC5C,
GPT2, GPX1, GPX2, GRB14, GRB2, GRB7, GREB1, GRHL3, GRHPR, GRID2, GRIN3A, GRK4, GRK6, GRM8, GRSF1, GSAP, GSE1, GSK3A, GSPT1, GSR, GSTO1, GTF2A1, GTF2A1-AS1, GTF2A1L, GTF2A2,
GTF2H1, GTF2H3, GTF2I, GTF2IRD1, GTF2IRD1P1, GTF3A, GTPBP2, GTPBP6, GUCD1, GUK1, GVQW3, GXYLT2, GYPB, GYPE, GYS1, GZF1, GZMOP, H1-5, H2AX, H2AZ2-DT, H2BC15, H3-3A, H3-3B, H3C6, H3P7

Factor: HES1 (hes family bHLH transcription factor 1)
